Organism: Mus musculus
Source: miEAA, miRPathDB GO Biological process mature

microRNAs (4):
- mmu-miR-142a-5p
- mmu-miR-186-5p
- mmu-miR-503-5p
- mmu-miR-664-3p

microRNA set: regulation of morphogenesis of a branching structure
